CD8+ T cell, Lymph, Lung Cancer
Homo sapiens, CellMarker 2.0

Cell Ontology: CL:0000625
Papers: A phenotypic signature that identifies neoantigen-reactive T cells in fresh human lung cancers. Cancer cell 2022 (PMID 35452604)
Tissue: Lymph
Condition: Lung Cancer

Marker genes (1):
- ITGAE (integrin subunit alpha E): reported as CD103; experiment (PMID 35452604)
